Structure: ABarpaaaaa
Species: Caenorhabditis elegans
Database: Alliance of Genome Resources curated wild-type expression
Description: embryonic cell
Identifier: WBbt:0005957
Parent terms: is a embryonic cell

Genes expressed here (2):
- egl-18 (Putative transcription factor egl-18): (Nematoda Life Stage, in situ reporter) PMID:11532911
- elt-6 (Transcription factor elt-6): (Nematoda Life Stage, in situ reporter) PMID:11532911
